Transcription factor: NFKB2 (nuclear factor kappa B subunit 2)
Species: Homo sapiens
Database: ChEA3, ReMap ChIP-seq library
Content: genes near the strongest ChIP-seq peaks of the factor, merged over experiments

Putative targets (1453):
MT-CO1, MT-TY, MT-TC, MT-TN, MT-TA, MT-TS1, MT-TD, MT-CO2, MT-TW, MT-TK, MT-ATP8, MT-ATP6, MT-ND2, MT-TM, MT-TQ, MT-CO3, MT-TI, MT-TG, MT-ND1, MT-ND3, MT-TL1, MT-TR, MT-ND4L, MT-ND4, MT-RNR2,
MT-TV, MT-TH, MT-TS2, MT-TL2, MT-ND5, MT-RNR1, MT-TF, MT-ND6, MT-TE, MT-CYB, MT-TT, MT-TP, ITPKB-IT1, SORL1, RARA, NEURL3, ITPKB-AS1, BATF3, IKZF1, TMPRSS13, TNFRSF8, CAMK1D, IL6, CFLAR, BATF,
KCNN1, MIR567, AHNAK, RNU6-951P, LINC01768, TNIP1, BHLHE40-AS1, BHLHE40, ALPK2, C21orf91-OT1, TARBP1, ONECUT2, LYST, CSF2, NSMCE1, CCR7, ELF4, DNAJB5, ILDR1, DNAJB5-DT, BCL3, RNU6-777P, IL21R, MIR548AC, RN7SL473P,
LINC02498, GCSAM, TNFSF9, MIR4439, SEMA4A, RN7SL600P, CD58, BMF-AS1, TAGLN2, ARID5A, REL-DT, REL, RNU7-45P, GPR15, IRF5, VOPP1, SHB, SLAMF1, MIR1207, RN7SL649P, RNY4P6, LINC02539, ADAMTSL4-AS1, ZEB2-AS1, MIR6747,
CXCL10, LINC02201, WWC3, MYB, GPR132, EDDM3A, IRF4, RARA-AS1, DOCK10, CCDC124, RNU6-1149P, JAKMIP1, JAKMIP1-DT, LMNA, ANKRD33B, MIR4505, IL1R1, TANK, PLA1A, MCL1, C3orf18, ASXL1, LINC00460, IER5, FCHSD2,
MEX3A, SNAP47-AS1, TNFAIP3, SULF1, LINC02900, ZFP36, HEMK1, GSDMB, RN7SL198P, ALPK1, ADPRH, ZBTB7B, TMEM123, TIFA, MIR8085, SUB1, MIR21, ART3, MIR4736, MMP7, CIITA, RNF216-IT1, ORMDL3, LRRC47, ARL6IP5,
CX3CL1, TNFRSF11A, TRIM8, RNU6-744P, TRAF3, ACTB, MIR4530, MIR1205, PFN1, ENO3, FCER1A, KCNN3, IL10RA, RN7SL28P, CDC6, ZFP36L1, BCL2L1, AGPAT3, CLDND1, MED29, MAPKAPK3, DAPK1, MIR4257, PAF1, ABALON,
LINC02541, CDK6, CISH, LINC01956, BCL6, LINC01603, CLNK, RGS1, NFIX, RNA5SP468, TMBIM6, EEF1G, MKNK2, UBA3, LINC01686, IRF2BPL, CACNA1G-AS1, CSK, FMNL3, DEPP1, NANOS3, SUPT4H1, STEAP1B, IL4R, PLEKHG2,
MIR548T, LINC01160, CACNA1G, RN7SL794P, BMAL2, TCF7, LENEP, EN1, SRP14-DT, NFE2L3, SPAG7, CXCL9, SRP14, ATP2B4, RIPK2, ADAMTSL4, TBL1XR1, VSTM2L, LINC00604, MIR23A, HOXC5, PHF24, NEK6, MIR27A, RNU6-1255P,
LINC00881, MIR615, INAVA, GPR25, IKBKB, MIR24-2, EDDM3B, SNORA108, RMDN2-AS1, BCL2L10, MIR6864, LINC01816, RALGDS, GADD45B, TMSB10, HOXC4, MGST3, MIR6865, CD86, AMOT, MIR142, RNU6-450P, MIR1181, RN7SL574P, GASAL1,
RALB, CCL1, MIR4513, LRRC32, MIR6732, RNU6-948P, TNPO3, GPR19, ZEB2, SLC51A, ZDHHC19, AOAH, TRABD2A, UBASH3A, LINC02288, RNF19A, TMEM217, RGS16, PTGR3, IL2RA, KLF6, PDE4A, LINC01888, TBC1D22B, LINC02205,
ST7-AS2, UBE2Z, TMEM243, LINC00656, MIR6729, MIR4750, LINC01775, MIR2278, MIR4687, CYP1B1-AS1, STIM1, SLC25A11, TRAF1, WIPI1, ICAM1, MIR4799, TSHZ1, RNF167, LINC01890, TRAF3IP3, RN7SL288P, RNVU1-32, LINC02694, CCL2, OR2V2,
MIR1537, IZUMO4, MIR4425, CD80, CDC37, RNU5B-4P, SPMAP2, MOB3A, STK10, EEF2K, TMEM72-AS1, LINC02455, DNAJC18, LRRC3C, ATP5F1B, SNORD59A, RASSF4, BCL11A, BAZ2A, CD44, IL3, ZC3H12A, WDFY4, ANPEP, LITATS1,
TSPOAP1, LMNB2, ECSCR, ITPKB, ATOH8, RNU1-150P, CXCL11, MAL, ATN1, DDIT4, CAPN2, CD82, ADORA3, DDIT4-AS1, PRDM1, FLAD1, SPATA24, DPP4, ATF5, RNU6-563P, CCL17, SNORA20B, MIR1293, TPX2, JMJD4,
CCNG2, ACTA2, CCND2, GPR55, MVB12B, CDKN1B, RUNX3, MIR4645, PTPRJ-AS1, SOCS3, CYP1B1, MYB-AS1, LINC01554, PTP4A2, FAS, DLEU2, MMP9, CDC42, PLOD2, IL4I1, MYO3B, NCK2, HOXC8, CD274, NUP62,
RNY1P10, ACOXL, IGSF9, ANKRD33B-AS1, KMT2A, PLAT, SH3BP1, FCGR2A, GFI1, HERPUD1, NCOA3, LINC01635, MIR5581, MIR623, MAGEB1, NFASC, NOD2, PIM2, LINC01979, LINC02912, CCDC102A, RNU6-968P, TMPRSS3, LINC02029, PROB1,
RN7SL266P, RNU6-792P, SMAD7, RNA5SP256, RNU2-60P, CDCA7L, B4GALT5, SNX2, PLEC, CCL22, RNU4-25P, ASAP1-IT2, IL33R, DUSP2, IL18R1, IER2, STX10, RNU7-96P, VPS54, MEF2D, C12orf57, KCNJ5-AS1, SBSPON, MIR6731, MIR6132,
PLAU, ZBTB32, HAAO, AP3M2, RNU7-1, SPATA20, LINC00385, KCP, MIR5684, FNBP1, CCND2-AS1, FAM24B, IL1R2, QTMAN, LORICRIN, BMF, RN7SL337P, TSPOAP1-AS1, ZNF267, PTPN6, MAGEB4, RFFL, CLEC17A, DAPK1-IT1, RNU6-958P,
CFAP45, TRG-AS1, MALAT1, SMIM1, JUNB, MIR4259, RNA5SP429, RN7SL842P, RFTN1, RASSF5, EDN2, RNU6-497P, RN7SL254P, LINC00339, C3orf52, ICAM4, CAMTA2, RAD21, MIR3610, RAD21-AS1, IL10, IKBKE-AS1, LINC00528, MIR4674, NOTCH1,
NALT1, RN7SL809P, ITPRIPL2, RNF19B, ELL2, LINC01978, VIM, ADGRG5, CCL13, ISLR, CREB1, AZIN1, RN7SL566P, LINC00384, SLC35B1, EFCAB9, SLC26A9, CTSC, AKT1S1, DMWD, BID, MIR1305, PNKP, CXCR3, CFLAR-AS1,
STAT3, MZB1, RNU6-1187P, VIM-AS1, CACNA1E, LINC01845, TRGV5, SIMALR, MRPL4, CACHD1, LINC01354, GP1BA, RNU7-11P, FAM53B-AS1, CBX7, AMZ2, MIR1827, TNFSF10, GATA3, FLNA, ST3GAL1, GATA3-AS1, AFTPH, TMEM185B, ZFAT,
RN7SL165P, ZDHHC18, ODF1, RN7SL236P, TSPAN3, WNT10A, ARHGAP26-IT1, LINC01823, TP53BP2, CDC42SE2, CAMK4, CFAP91, ICAM5, GALNT6, TBC1D17, TCF3, PCBP1-AS1, SPX, PLEKHA1, NINJ2, MIR4751, COL19A1, STAMBP, IST1, ATXN1L,
PCDH8, ERI1, CCL7, MIR1228, SLC4A8, STXBP4, LSM4, LINC01871, RNU6-1247P, COX11, MIR4713, ARHGAP22, MIR4782, RN7SL328P, NFKBIA, STING1, PTPN14, RN7SL466P, ZNF76, CD40, RNA5SP301, TAC3, RAB8B, DCP2, LINC02399,
RBM17, RNU6-970P, PAQR8, MIR4258, YWHAQ, MCOLN2, RHOG, COX17, POPDC2, MIR181C, SLC12A5, IRF2BP2, C1orf74, BMP10, MAP7D1, TVP23A, ASTL, SLC12A5-AS1, CEACAM16, CPA6, MIR181D, SLC35A2, KCTD11, RNU7-14P, ANG,
RNASE4, TP53AIP1, RMI2, DIPK1A, RN7SL692P, EMD, GLI1, RNU6-1093P, CSF1, PTPRG, TRAPPC3, MIR497HG, MIR497, MIR195, TSPAN33, PSME1, EEF1A1, PMAIP1, TBXT, CKS1B, LINC02520, TMEM95, NDUFB7, POU3F1, RNA5SP97,
BACC1, TGFB1, ARPC5, TRPV2, SHC1, SH2D2A, NTRK1, SERTAD2, LINC00880, TMEM91, BCL6B, TUBB4A, DENND4C, RN7SL798P, RGL1, ERN1, CDC42-IT1, EMC9, TNIP3, FITM1, SLC37A4, PLGRKT, MIR4312, PKM, FTHL17,
LCP2, TRGV4, MIR7703, MIR1302-8, TBXAS1, ATP8B1, MYO1A, STXBP6, MIR200CHG, APOLD1, SERPINB1, ANXA6, ITGA4, INHBE, FAM204A, APOBEC3H, RNF31, MEX3C, NFKBID, HCST, SLC23A1, CETP, SIK3, DNAI3, RNASEK-C17orf49,
SLC34A1, PSME2, CLEC16A, AP1AR, CCDC167, RNASEK, BCL2A1, CDH1, PHF13, SOX18, TCEA2, IL15RA, ALOX12-AS1, RNASE6, SNX20, SMC6, MIR200C, CCDC33, MIR1260B, KLHL21, PGS1, RNU2-15P, ACAP1, DUSP12, RABGAP1L,
PIGV, PDXP, ENO2, HOXC-AS1, GARIN4, HIPK2, RNU6-728P, BSN-AS1, ZNF217, GBGT1, NXPH4, AIP, TRGV8, HADHA, MAP1LC3B2, MAML2, MIR141, RNA5SP478, RNU6-299P, NR4A2, LINC00567, CASP7, MIR625, LINC01395, KMT2B,
OR10J3, C10orf55, ST3GAL5, ST3GAL5-AS1, SGPL1, LINC01907, RNU6-1091P, NEURL4, HYOU1, LINC02298, MIR1469, RORC, ODAD1, LINC02325, ZNF281, CBFA2T3, IFNK, EMP3, HADHB, COL8A2, USP46, INCA1, MIR365A, RPL10, USP46-DT,
KIF1C, ETV7, USP2, USP2-AS1, SNAP47, RNY4P20, PTGER4, DOCK2, RNA5SP452, RN7SL306P, LY75-CD302, EPN3, ZBTB34, LY75, LINC01227, RN7SKP12, FBXW4, SH3GL1, SNORA10B, SFXN4, STEAP3, THY1, C21orf91, ANXA2R, UNC119,
DGUOK-AS1, ATP5MC1, YPEL5, MIR6752, RN7SL385P, MIR1538, CCNL1, ADA, MIR3198-1, TMOD1, MVP, MIR422A, EMID1, CST8, TET3, MIR6769B, PRDM8, TSPAN5, SLC16A4, NFAT5, GRK2, RRAS, LEPROT, LEPR, PIK3CD-AS1,
THAP3, EPS15, NRL, GPR107, USP3, RN7SL513P, LINC01020, RNU6-1281P, DYNLT1, RNU6-565P, NCF2, CST11, PDCD1LG2, SMARCA4, POLR3GL, ANKRD34A, C20orf204, LGALS1, GPR137, KCNC3, ZPBP2, VASP, GNA12, SLAMF9, PAGR1,
DCAF11, GOLIM4, FBXL22, TRGV3, RTN2, PPM1N, UBL7-DT, CAMK2G, GGA1, UBL7, RNA5SP184, MSC, MAGEB3, NFKBIE, FMNL1, ARF3, RNU1-38P, CBLC, C2CD4D, PRDX2, B4GALT6, PLA2G2C, RN7SL679P, DEXI, IKBKE,
HOXC-AS2, RAPGEF1, SCAF1, TYROBP, LEP, GNA15, S100A10, SOCS1, NOS2, RXFP4, RN7SL341P, RNU6-1248P, ZHX2, CHST7, VASH2, UBXN10, MIR1976, ST8SIA4, LINC01891, MIR661, NCALD, MIR4756, SLC35B2, RGS14, PIK3CD,
MIR193B, CHAF1A, NR1H2, MREG, AP1S1, ETV3, COMMD3-BMI1, BTBD2, FGR, MSGN1, EEPD1, SMIM14, CSF2RB, IL19, MBOAT1, MIR5680, ARSG, COMMD3, IL13, EED, ZNF518A, ACKR3, LINC02362, PRRT2, IKZF3,
SP2-AS1, RNU4-73P, PNPO, SCARB2, ZNF260, MIR95, PRR23E, TYK2, PRRT3, VRK2, FAM47E, TNN, POU2F3, KLHL6-AS1, TMEM273, SHMT2, RNASEL, PML, STOML1, PIGS, LYST-AS1, MIIP, NUAK2, ST3GAL2, SYTL3,
ZBTB39, NRON, DMPK, WNT10B, PRDX3, STEAP3-AS1, COA1, LIX1L, FASTKD3, GAB2, KCNJ5, MALT1, RAB7A, BIRC2, CHST6, SIN3A, CD93, CIMAP1B, MOB3B, ERAP2, SNHG26, RAB8A, WDR59, MIR6738, MEAF6,
MMS22L, PPDPF, RNU7-29P, TCF4-AS2, DUSP16, L3MBTL4-AS1, PDK2, ERCC1, ZNRF1, LINC00173, SNORD93, TEX48, RNU7-164P, STK11, RAB9A, CYTH4, SCARNA12, LNPEP, EGOT, MIR193BHG, PFKFB3, BCAS1, SNORA70, ALDOC, PRR12,
BMI1, RAB11FIP1, MIR3137, MIR4647, MOB1A, RPUSD3, HOXC9, MIR6755, HDGF, PAPLN, MIR4492, BAD, DGKH, RNF32-DT, TH2LCRR, RNF32, GIT2, KIF6, COL16A1, RHOF, CYLD, SLC15A4, CCDC85B, MIR5196, LINC01539,
RNU6-588P, SH2B3, WWC3-AS1, JADE2, MIR3181, BCOR, TYMP, DUSP7, KLHDC7B, FIBP, GTPBP1, ST20-MTHFS, POFUT4, LRP1-AS, LINC01089, ST20, AFAP1, SMG6-IT1, JOSD1, MIR583, GEN1, SERINC3, ABHD17C, CXCR5, SORT1,
ITGA8, DNMT1, S1PR2, SDAD1, SBNO2, LINC02363, SETD1B, TMEM151B, MIR4653, LIN52, IL27, LINC02068, OGDH, ALDH6A1, MIDEAS, MIR766, ZSWIM6, PHLDA3, RN7SL197P, PSMG2, ST20-AS1, MAPK3, FOXN1, SPIRE1, TENM3,
HSPA6, MIR4322, SPPL2A, TUT1, MRPL24, FCRLB, CSTL1, HIVEP1, MAPKBP1, ARID2, SNHG25, IQCH-AS1, NOSIP, SNORD104, SS18, ATXN2L, RNU6-435P, ADAP1, USP3-AS1, GPBP1, GRAMD1A, NFYC-AS1, SLC16A13, H4C16, SNORA50C,
SYNPO, ARHGAP21, MIR196A1, RAP1B, MSC-AS1, TRGV2, IRF1, TXNIP, MACROH2A1, DGUOK, PRCC, KDM6B, FFAR1, SESN2, PRRT3-AS1, DRC10, ANKRD13A, GRINA, TPCN1, MIR718, IRAK1, HHLA2, RNU6-940P, ZDHHC7, RN7SL632P,
NFYC, EXTL2, ZFP36L2, LINC01126, RNU6-638P, RTL5, LRPPRC, PGPEP1, SLC30A7, RNU6-797P, TXN, ERC2-IT1, HS1BP3-IT1, RNU6-642P, KIF14, LINC00365, MIR3188, ESCO1, HOXB7, MIR5094, ZNF827, PPM1K, RSPH6A, LINC01757, DPF2,
GNG2, C15orf61, MIR205HG, NCAPH, B9D2, MIR4476, MAP3K2, UBC, PCBP1, PDGFB, RNU4-51P, MAP3K8, EEF1A2, ZNF496, PTK6, LINC01727, ARRDC2, RNU6-23P, KHDC4, FHOD1, CDAN1, RNASEH2A, SKIL, ZFAS1, NR2F2-AS1,
RNU6-270P, EFHC1, JUND, LINC01010, PIM3, LINC01629, TTC39C-AS1, LHX9, SEMA7A, BCAT1, FOSB, PLA2G2D, MARCKSL1, RNU6-1047P, ZNFX1, CCL11, LINC02214, CIRBP, LINC02579, RASSF3, LINC01348, MIR6821, EMX1, LINC01303, MIR4529,
COQ8B, ITPKC, SIGLEC10, ATF6, CD83, ZBTB24, MED15, MXI1, RN7SL541P, CASP8, KLHL22, SNORD12C, FNDC3B, RNA5SP290, ABCD2, RNU6-1231P, TNFRSF9, PPP1R26-AS1, PPP1R26, PYURF, LINC01260, AP4E1, MAT2B, MYH9, STK4,
FCRL1, RNA5SP383, TICAM2, BNIP5, STAT1, STK4-DT, ARRB2, XKR4, MIR92A1, PRR11, THOP1, RNU6-339P, TLCD1, KIF13B, SCO2, RPS25, MIR19B1, CIDEC, RN7SL190P, RASGRP4, MIR20A, MAZ, MIR19A, DNAJC6, SKA2,
DUSP22, MIR5188, KLF2, EGLN3-AS1, RN7SL735P, CDK18, MIR18A, MIR17, ST6GALNAC6, LINC01588, EID1, POU2AF1, RAC2, PAX2, PEX5L-AS1, C1orf162, OLFML2A, EPN2-AS1, RN7SL38P, PLEKHA3, LINC01353, ANXA5, TRAPPC4, PLCG1-AS1, PLCG1,
HUWE1, GYPC, PELP1, ATP5ME, LDLR, ARHGEF17, P2RX4, H2AJ, NT5DC4, FOSL1, C18orf15, RNU6-796P, DNASE1L3, MARS1, FFAR3, PFN3, NOL12, LINC02367, RN7SKP193, LINC02354, RNU6-471P, MIR3679, MIR4293, MIR6881, LINC00184,
DLX2, ZC3H18, TIMM29, DLX2-DT, STRA6, MIR155, MIR17HG, TRIM35, GALM, RNU1-52P, SYNGR3, WNT1, YIPF2, MICOS10, NBL1, MICOS10-NBL1, SNORD12B, HOXB-AS4, RNVU1-34, AKIRIN2, LINGO4, PDLIM4, UBALD2, RN7SKP78, ITPRIPL1,
PLCB3, PTK2B, LPCAT1, RNU6-820P, SEMA6A, RNA5SP24, ZC3H12D, MIR196A2, REDIC1, MYL5, CHST12, ABHD6, CHCHD1, LINC01780, NKRF, FKBP7, MIR4648, MELTF, SNORD12, KLHL6, NR2F2, TIGD3, SEMA6A-AS2, CBR3, MIR548Q,
MAILR, CEP41, PHB2, MAP2K5, CDC42BPG, CAPNS1, WDR44, ITGB7, VPS11, MTM1, ARL8B, MFSD1, NEK8, ATP1A1, SEC23B, TNP2, UPF2, APEH, NAPA, FBXL18, EMG1, RARRES1, RNU6-1219P, PIGY, HOXD12,
DST, BEND6, KCNC4-DT, NEDD9, HSP90AB1, RN7SL698P, HOXD13, TBC1D2B, BTG2-DT, CALM2, MARCKS, FBLN2, BTG2, MIR3074, TRIM38, SH2D7, DMXL2, NR6A1, SPESP1, LINC01004, TMSB4X, MAPK1, LMAN2, SGTA, EBI3,
KCNC4, PELI3, ZNF335, KMT2E, MRPL11, WRAP73, RNU7-62P, PPP1R14B, EHBP1L1, KMT2E-AS1, PGLYRP3, GPS2, NR1D1, FBXO32, PTRHD1, HOXD11, CENPO, TP73, SLC17A1, PLP2, IFFO2, HMGA1, TGFB3, TTPAL, C19orf84,
RBBP9, LINC02368, RNU6-1010P, NRN1, TRGV9, MTARC2, TAF6, CLIC4, RNF157, LINC02369, CNPY4, MIR27B, LINC01843, RNA5SP431, RASGEF1A, CDH24, SMAD4, IRF9, GLRA1, EVX2, ST7-AS1, ST7, ST7-OT4, VGF, RNU1-2,
CTSW, SIT1, TNFSF14, ZSWIM8, TCP11L1, BASP1-AS1, LIM2, MIR23B, NOP14-AS1, PLAAT2, HDGFL3, GPR42, UBB, RNA5SP146, HOXC6, SLC75A1, CCDC107, INPP4A, PLA2G4A, GEMIN8, ALDH1B1, GRK6, LRRC61, HOXB9, INHBC,
CD72, MBNL2, NOD1
